GO term: positive regulation of calcium ion import
Species: Bos taurus
Database: Gene Ontology annotations
Description: Any process that increases the rate, frequency, or extent of the directed movement of calcium ions into a cell or organelle.
Identifier: GO:0090280
Parent terms: is a positive regulation of calcium ion transport; is a regulation of calcium ion import
Regulates: positively regulates calcium ion import
Child terms with annotated genes: positive regulation of calcium ion import across plasma membrane (2)
Aspect: biological process
Evidence codes: IEA electronic annotation

Genes annotated directly: involved in, IEA (4):
CXCL12, GCG, PDGFRB, CCL2

Further genes annotated to more specific terms (2):
MS4A1, GRM6
